microRNA set: gender dependent
Species: Homo sapiens
Database: miEAA, Published Age gender mature

microRNAs (144):
- hsa-miR-15b-3p
- hsa-miR-502-3p
- hsa-miR-769-5p
- hsa-miR-518d-5p
- hsa-miR-93-3p
- hsa-miR-1183
- hsa-miR-519c-5p
- hsa-miR-614
- hsa-miR-770-5p
- hsa-miR-222-3p
- hsa-miR-32-3p
- hsa-miR-19a-5p
- hsa-miR-130b-3p
- hsa-miR-200c-5p
- hsa-miR-136-5p
- hsa-miR-146b-3p
- hsa-miR-505-5p
- hsa-miR-219a-1-3p
- hsa-miR-507
- hsa-miR-484
- hsa-miR-198
- hsa-miR-571
- hsa-miR-378a-3p
- hsa-miR-509-5p
- hsa-miR-1231
- hsa-miR-374b-3p
- hsa-miR-302f
- hsa-miR-146b-5p
- hsa-miR-646
- hsa-miR-499a-3p
- hsa-miR-26a-5p
- hsa-miR-30c-5p
- hsa-miR-545-5p
- hsa-miR-518e-5p
- hsa-miR-575
- hsa-miR-126-3p
- hsa-miR-548i
- hsa-miR-581
- hsa-miR-181b-5p
- hsa-miR-152-3p
- hsa-miR-20a-3p
- hsa-miR-431-5p
- hsa-miR-379-5p
- hsa-miR-195-3p
- hsa-miR-151a-5p
- hsa-miR-578
- hsa-miR-520a-5p
- hsa-miR-518f-5p
- hsa-miR-522-5p
- hsa-miR-548c-3p
- hsa-miR-532-3p
- hsa-miR-1256
- hsa-miR-1471
- hsa-miR-559
- hsa-miR-200c-3p
- hsa-miR-151a-3p
- hsa-miR-574-5p
- hsa-miR-29b-2-5p
- hsa-miR-183-3p
- hsa-miR-598-3p
- hsa-miR-107
- hsa-miR-1234-3p
- hsa-miR-485-3p
- hsa-miR-10a-3p
- hsa-miR-181c-5p
- hsa-miR-20b-5p
- hsa-miR-1277-3p
- hsa-miR-221-3p
- hsa-miR-376a-3p
- hsa-miR-589-3p
- hsa-miR-551b-5p
- hsa-miR-10b-3p
- hsa-miR-564
- hsa-miR-30d-5p
- hsa-miR-183-5p
- hsa-miR-628-5p
- hsa-miR-1206
- hsa-miR-527
- hsa-miR-376c-3p
- hsa-miR-627-5p
- hsa-miR-556-5p
- hsa-miR-101-3p
- hsa-miR-652-3p
- hsa-miR-214-5p
- hsa-let-7d-5p
- hsa-miR-497-3p
- hsa-miR-127-5p
- hsa-miR-379-3p
- hsa-miR-18b-5p
- hsa-miR-182-5p
- hsa-miR-1179
- hsa-miR-424-3p
- hsa-miR-30c-2-3p
- hsa-miR-621
- hsa-miR-1285-3p
- hsa-miR-92a-3p
- hsa-miR-647
- hsa-miR-181a-3p
- hsa-miR-1324
- hsa-miR-490-5p
- hsa-miR-150-5p
- hsa-miR-153-3p
- hsa-miR-891a-5p
- hsa-miR-509-3-5p
- hsa-miR-130a-3p
- hsa-miR-454-3p
- hsa-miR-103a-3p
- hsa-miR-31-5p
- hsa-miR-499a-5p
- hsa-miR-28-5p
- hsa-miR-1226-5p
- hsa-miR-21-3p
- hsa-miR-1281
- hsa-miR-30b-3p
- hsa-miR-17-5p
- hsa-miR-187-3p
- hsa-miR-33b-5p
- hsa-miR-593-5p
- hsa-miR-155-5p
- hsa-miR-941
- hsa-miR-106a-3p
- hsa-miR-625-3p
- hsa-miR-191-3p
- hsa-miR-891b
- hsa-miR-767-5p
- hsa-miR-519e-5p
- hsa-miR-628-3p
- hsa-miR-26b-5p
- hsa-miR-25-3p
- hsa-miR-449a
- hsa-miR-93-5p
- hsa-miR-455-5p
- hsa-miR-200b-5p
- hsa-miR-23a-3p
- hsa-miR-548p
- hsa-miR-223-3p
- hsa-miR-519b-5p
- hsa-miR-520d-5p
- hsa-miR-933
- hsa-miR-128-3p
- hsa-miR-125b-1-3p
- hsa-let-7c-5p
- hsa-miR-519a-5p
- hsa-miR-744-3p
